Organism: Mus musculus
Source: miEAA, GO Annotations indirect mature

microRNAs (6):
- mmu-miR-466i-5p
- mmu-miR-466l-5p
- mmu-miR-343
- mmu-miR-881-3p
- mmu-miR-466d-5p
- mmu-miR-466k

microRNA set: prostaglandin D receptor activity (GO:0004956)
